Organism: Homo sapiens
Source: ChEA3 tissue library, fibroblast
Content: genes co-expressed with the factor in samples of this tissue

Co-expressed genes (300):
RP11-154D6.2, HTATSF1P1, EYA1, GJD2, SPATA4, LYPD4, STK31, CACNA1A, SLC26A4, RP11-44M6.3, LRRC4C, GPLD1, GDPGP1, CACNA1D, DLX6, AC000367.1, ZNF320, RBFOX3, RP11-451G4.2, AC091493.1, HIF3A, RSKR, FGF12, ZNF414, LIPH,
SCYL3, AMER3, UBTFL11, LMO3, PPIL6, MIX23, SIX3, SFI1, DPP6, ZC2HC1C, SLITRK4, SLC25A48, CDKL1, BTBD7P1, SHROOM1, SPATA17, RSRC1, POU2F3, DOK2, PIGX, ERBB3, ZNF66, CFAP157, CD3G, CD226,
SUZ12P1, RNF122, TRIML2, EMX2, RHD, TRIM72, USF1, ZBTB20, ZNF280B, MDGA2, ZNG1E, MOGAT3, RAB12, ZNF268, METTL16, GFOD1, NOG, ALG14, TNFSF13B, GPR83, LLNLF-187D8.1, ZNF397, RP1-34L19.1, DAAM1, C16orf54,
PLD5, ZNF333, XKR4, KLHL30, TIPE1, U2AF1L4, PTAFR, KHDRBS2, RPS3AP46, CTD-2299E8.1, CELF5, HNRNPA1P54, RP11-503N18.5, SP110, SLC35F1, CTD-2062F14.2, CACNA1E, RP11-628J14.1, IL5RA, EEF1A1P31, NIFKP4, OR7E126P, RPSAP48, ZNF891, MARVELD3,
KCNJ3, ZNF483, KXD1, FAM184B, PDE11A, GPR35, ZSWIM1, ARID3A, AC002429.5, MTHFD2P1, LGI1, FOXP2, HOOK2, PRRT2, FBXL17, PRCP, DNASE1, PCDH17, SLC29A4, ANO5, NPAS3, SULT1A1, VRK3, PER2, TNFRSF25,
ADNP, DAW1, ITPRIPL1, ARHGEF26, KLLN, MS4A10, HEPACAM, RHOXF2B, ZNF578, DCLRE1C, TNIP3, SCUBE1, PEAK3, MS4A2, BPNT1, BMPR1B, CELF4, LANCL3, FAM124A, HNRNPA1P40, SHOX, LRRC37A, KCNJ15, EFR3B, KCNMB1,
PCDHB1, FILIP1, RAD52, RIPOR2, CNR2, SERAC1, HMGN1P14, USP27X, LTB4R, RAB2B, CEP152, FCGR2A, CCNDBP1, CT55, RP11-334E6.2, MIA2, GCM1, TTC39C, BTN3A2, AC006509.7, PIAS2, HOMER2, MRPS23, RP11-350G24.2, RP11-38O23.4,
AC074141.3, FAM76A, PGBD4, LIN52, MYH7B, STRIP2, MEMO1, MPZL3, CNKSR2, RGS9, ZNF285, NOX4, RBM22P2, SKIDA1, ZNF652, RP5-994D16.11, SCN2B, AC083899.1, ANKRD13D, CCNL1, CEBPZOS, SAMD3, CCNC, ZDHHC15, RRN3P3,
ITGAX, SRGAP2B, PRRG3, NEK5, PCDHGB6, ZNF527, RP11-111M22.2, STAG2, BROX, PPM1N, TMEM68, CICP27, NEK8, ZNF546, CRPPA, RP3-455H14.1, TIMM50, DCP1A, FKBP9P1, PPARA, MMACHC, STARD9, AFMID, ZNF688, SNAPC3,
MEIOC, COMMD4, ANKS4B, BCDIN3D, RP4-569D19.5, SLITRK5, RND2, TRIM41, HNF1B, BTBD9, THAP5, SYT12, CADPS, TNRC6B, ZNF200, B3GALT1, B3GAT2, UBTFL9, SSH1, MSX1, H2BC26, HDHD3, HINT3, GCNT3, PDZD7,
RP11-123C21.2, CDC42SE2, SPINT2, MACC1, KB-1980E6.2, AC008686.1, KIAA1210, FBXO48, DNMT3A, DCUN1D3, YTHDF2P1, APOOL, DR1, BCL10, ELAVL3, SLITRK1, GPALPP1, RPS6KA6, ATP8A2, CAMK2B, ASGR1, SDC3, C9orf78, SLC60A2P1, ELAVL4,
GDE1, SH2D3A, SLC30A7, STXBP4, SLC17A8, MAST4, ZBTB25, GABBR2, GPATCH2, KSR2, KBTBD7, FUT2, RP11-820K3.2, SAMD12, PLEKHA3, SRSF4, SLC36A2, RPL32P3, VAMP2, MAFF, EMP2, SCRG1, ZNF26, NKX3-1, IL1RAPL1

Transcription factor: PLAG1 (PLAG1 zinc finger)
